Increased vertebral height
Homo sapiens, Human Phenotype Ontology gene annotations

Increased top to bottom height of vertebral bodies.

Identifier: HP:0004570
Synonyms: Tall vertebral bodies
Parent terms: is a Abnormal vertebral body morphology
Child terms with annotated genes: Tall lumbar vertebral bodies (1)

Genes with this phenotype in their diseases (10):
- CCDC8 (coiled-coil domain containing 8 subunit of 3M complex): 3M syndrome (ORPHA:2616, very frequent); 3M syndrome 3 (OMIM:614205, 2/6)
- CUL7 (cullin 7): 3M syndrome (ORPHA:2616, very frequent); 3M syndrome 1 (OMIM:273750, 2/2)
- DOT1L (DOT1 like histone lysine methyltransferase): Nil-Deshwar neurodevelopmental syndrome (OMIM:621265, 1/5)
- ERI1 (exoribonuclease 1): spondyloepimetaphyseal dysplasia, Guo-Campeau type (OMIM:620663, 1/1)
- FGFR3 (fibroblast growth factor receptor 3): camptodactyly-tall stature-scoliosis-hearing loss syndrome (OMIM:610474)
- ITCH (itchy E3 ubiquitin protein ligase): syndromic multisystem autoimmune disease due to ITCH deficiency (OMIM:613385, 1/1)
- MAN2B1 (mannosidase alpha class 2B member 1): alpha-mannosidosis (OMIM:248500)
- OBSL1 (obscurin like cytoskeletal adaptor 1): 3M syndrome (ORPHA:2616, very frequent)
- PPP1R15B (protein phosphatase 1 regulatory subunit 15B): microcephaly, short stature, and impaired glucose metabolism 2 (OMIM:616817, occasional)
- TRPV4 (transient receptor potential cation channel subfamily V member 4): Autosomal dominant brachyolmia (ORPHA:93304, very frequent)

Genes in whose patients this phenotype was looked for and not seen (1):
- ERI1 : Hoxha-Aliu syndrome (OMIM:620662, 0/3)

Further genes annotated to more specific terms (1):
NOTCH2
